Set: il23r
Organism: Homo sapiens
Source: Harmonizome dataset GeneRIF Biological Term Annotations
Set type: biological term
Association: gene-biological term associations from literature-supported statements describing functions of genes
Measurement: association by literature curation
Combining with interleukin-23 and transmitting the signal from one side of the membrane to the other to initiate a change in cell activity. (Gene Ontology, GO_0042020)

Genes (33):
ATG16L1 CARD9 CCL20 CD5 ERAP1 HLA-B HLA-DRB1 IBD5 IL10 IL12A IL12B IL12RB2 IL17A IL17F IL17RA IL21 IL23A IL23R IL3RA IRGM MIRLET7E MIRLET7F1 MIRLET7F2 NOD2 PHOX2B
RAB32 RNF186 SLC22A4 SLC22A5 STAT4 TBX21 TNFRSF1A TNFSF15
